procollagen-lysine 5-dioxygenase activity
Homo sapiens, Gene Ontology annotations

Catalysis of the reaction: L-lysyl-[collagen] + 2-oxoglutarate + O2 = (5R)-5-hydroxy-L-lysyl-[collagen] + succinate + CO2.

Identifier: GO:0008475
Parent terms: is a 2-oxoglutarate-dependent dioxygenase activity; is a catalytic activity, acting on a protein
Aspect: molecular function
Evidence codes: EXP inferred from experiment; IBA biological aspect of ancestor; IDA direct assay; IEA electronic annotation; IMP mutant phenotype; ISS sequence or structural similarity

Genes annotated directly (3):
- PLOD1 (procollagen-lysine,2-oxoglutarate 5-dioxygenase 1): enables, EXP PMID:10686424; IDA PMID:10934207; EXP PMID:15854030; IMP PMID:8621606; 4 more | involved in, IDA PMID:10934207
- PLOD2 (procollagen-lysine,2-oxoglutarate 5-dioxygenase 2): enables, IDA PMID:10934207; IDA PMID:9054364; IEA; IBA; 1 more | involved in, IDA PMID:10934207
- PLOD3 (procollagen-lysine,2-oxoglutarate 5-dioxygenase 3): enables, IMP PMID:10934207; EXP PMID:11956192; EXP PMID:12475640; IMP PMID:18298658; 6 more
